CTD Gene-Disease Associations
Organism: Homo sapiens
Source: Harmonizome
Disease-gene interactions from manually curated literature

Thiopurine S methyltranferase deficiency: TPMT
Microphthalmia, Isolated, with Coloboma 2: MCOPCB2
Charcot-Marie-Tooth disease, Type 4A: GDAP1
  Charcot-Marie-Tooth disease, type 4A (CMT4A) is a severe, early-onset form of demyelinating CMT peripheral sensorimotor polyneuropathy characterized by severe motor retardation and progressive scoliosis. (Orphanet Rare Disease Ontology, Orphanet_99948)
Cardiomyopathy, Restrictive: TNNI3
MICROVASCULAR COMPLICATIONS OF DIABETES, SUSCEPTIBILITY TO, 7: HFE
Neuronopathy, Distal Hereditary Motor, Type IIB: HSPB1
Polymicrogyria With Optic Nerve Hypoplasia: TUBA8
Fanconi Anemia, Complementation Group N: PALB2
Wilms Tumor 4: WT4
Mucolipidosis III Gamma: GNPTG
Usher syndrome, type 1C: USH1C
Phosphoglycerate Kinase 1 Deficiency: PGK1
Transaldolase Deficiency: TALDO1
BERNARD-SOULIER SYNDROME, TYPE A2, AUTOSOMAL DOMINANT: GP1BA
Glaucoma, Angle-Closure: COL11A1, PRSS56, PLEKHA7
Epilepsy, rolandic with paroxysmal exercise-induced dystonia and writer's cramp: TBC1D24
CHARCOT-MARIE-TOOTH DISEASE, AXONAL, TYPE 2L: HSPB8
Glycogen Storage Disease XII: ALDOA
Mental Retardation, X-Linked 94: GRIA3
Beta Thalassemia, Dominant Inclusion Body Type: HBB
Myopathy with Lactic Acidosis, Hereditary: ISCU
Charcot-Marie-Tooth disease, Type 1F: NEFL
Ischiopatellar dysplasia: TBX4
Neurofibromatosis, Familial Spinal: NF1
Hamartoma Syndrome, Multiple: FGFR2, PTEN, BMPR1A
Combined Oxidative Phosphorylation Deficiency 5: MRPS22
GLYCOGEN STORAGE DISEASE XV: GYG1
Salmonella Infections: PGD
Thymic epithelial tumor: GTF2I
  Thymic epithelial neoplasms (TEN) are rare malignancies arising from the epithelium of the thymic gland. They comprise three sub-types: thymoma, thymic carcinoma, and thymic neuroendocrine carcinoma (see these terms). (Orphanet Rare Disease Ontology, Orphanet_3398)
Deafness, Autosomal Dominant 43: DFNA43
